Organism: Saccharomyces cerevisiae
Source: YeastEnrichr library WikiPathways 2018
Set type: genes taking part in a curated pathway

Genes (13):
- ALD2 (aldehyde dehydrogenase (NAD(+)) ALD2)
- ALD3 (aldehyde dehydrogenase (NAD(+)) ALD3)
- CAB1 (pantothenate kinase)
- CAB2 (phosphopantothenate--cysteine ligase CAB2)
- CAB3 (phosphopantothenoylcysteine decarboxylase complex subunit CAB3)
- CAB4 (putative pantetheine-phosphate adenylyltransferase)
- CAB5 (putative dephospho-CoA kinase)
- ECM31 (3-methyl-2-oxobutanoate hydroxymethyltransferase)
- FMS1 (polyamine oxidase)
- PAN5 (2-dehydropantoate 2-reductase PAN5)
- PAN6 (pantoate--beta-alanine ligase PAN6)
- SIS2 (phosphopantothenoylcysteine decarboxylase complex subunit SIS2)
- VHS3 (phosphopantothenoylcysteine decarboxylase complex subunit VHS3)

Gene list: Panothenate and Coenzyme A Biosynthesis WP462
